Disease: glycogen storage disease XV
Species: Xenopus laevis
Database: Alliance of Genome Resources disease annotations
Description: A glycogen storage disease characterized by muscle weakness and cardiac abnormalities caused and has material basis in mutation in the GYG1 gene that encodes glycogenin-1.
Identifier: DOID:0050579
Synonyms: glycogenin deficiency; glycogen storage disease 15; glycogen storage disease type XV; glycogen storage disease with severe cardiomyopathy due to glycogenin deficiency; GSD15; GSD XV
Parent terms: is a autosomal recessive disease; is a glycogen storage disease
Evidence codes: IEA electronic annotation

Associated genes (2):
- gyg1.S (glycogenin 1 S homeolog): implicated via orthology, IEA based on GYG1 (Hsa)
- gyg1.L (glycogenin 1 L homeolog): implicated via orthology, IEA based on GYG1 (Hsa)
